Organism: Rattus norvegicus
Source: Rat Genome Database disease ontology annotations
Evidence codes: ISO sequence orthology

Genes annotated directly (1):
- Tgfbi (transforming growth factor, beta induced): ISO from ClinVar PMID:25741868

Further genes annotated to more specific terms (4):
Clu, Gsn, Tacstd2, Tbcd

Disease: epithelial-stromal TGFBI dystrophy
A corneal dystrophy that is characterized by abnormal deposition of proteins in the cornea and is caused by mutations in TGFBI gene of chromosome 5q.
Identifier: DOID:0060441
Parent terms: is a corneal dystrophy
Child terms with annotated genes: Reis-Bucklers corneal dystrophy (1); Thiel-Behnke corneal dystrophy (2); granular corneal dystrophy (1); lattice corneal dystrophy (4)
